CBX5 (Homo sapiens): relations recorded in curated interaction databases

CBX5 interacts with ABCE1 (BioGRID) [PMID 25659154]; ACE2 (BioGRID) [PMID 34709727]; ACTB (IntAct/BioGRID) [PMID 19498464, 35271311]; ACTL6A (IntAct/BioGRID) [PMID 20562864]; ADARB1 (BioGRID) [PMID 32433965]; ADNP (IntAct/BioGRID) [PMID 20562864, 21888893, 24981860, 27705803]; ADNP2 (BioGRID) [PMID 21888893, 33961781]; AGR2 (BioGRID) [PMID 30575818]; AHDC1 (IntAct/BioGRID) [PMID 20562864, 20850016, 27705803]; ANTXR2 (IntAct) [PMID 20711500]; AR (BioGRID) [PMID 33640491, 34585037]; ARFGAP3 (IntAct) [PMID 32814053]; ARHGDIA (IntAct/BioGRID) [PMID 21900206]; ARL5A (BioGRID/HPRD) [PMID 12414990]; ATG13 (IntAct) [PMID 32814053]; ATG16L1 (BioGRID) [PMID 30196744]; ATRX (IntAct/BioGRID) [PMID 10699177, 15882967, 20110566]; AURKB (IntAct/BioGRID) [PMID 20231385, 20562864]; B3GNT2 (BioGRID) [PMID 33961781]; BAHD1 (IntAct) [PMID 32814053]; BAP1 (IntAct/BioGRID) [PMID 27107012, 34591877]; BARD1 (BioGRID) [PMID 25634209]; BCL11B (BIND/BioGRID/HPRD) [PMID 12692243, 15849318]; BCL7A (IntAct/BioGRID) [PMID 20562864]; BCOR (BioGRID) [PMID 23658227].
CBX5 interacts with BGLAP (BioGRID) [PMID 20562864]; BID (BioGRID) [PMID 31536960]; BIRC5 (BioGRID) [PMID 36129980]; BMI1 (BioGRID) [PMID 26468281]; BRCA1 (BioGRID) [PMID 25634209]; BRD2 (BioGRID) [PMID 30554943, 31753913]; BRD3 (BioGRID) [PMID 30554943]; BRD4 (BioGRID) [PMID 30554943, 31239290, 32416067]; BSG (BioGRID) [PMID 34709727]; C1orf174 (BioGRID) [PMID 33961781]; CBX1 (IntAct/BioGRID/HPRD) [PMID 11336697, 17158748, 17314413, 20562864, 21888893, 24981860 and 3 more]; CBX3 (IntAct/DIP/BioGRID) [PMID 11336697, 15306854, 17314413, 19498464, 20231385, 20562864 and 7 more]; CBX8 (DIP) [PMID 21531907]; CCDC71 (BioGRID) [PMID 34780483]; CCDC71L (IntAct/BioGRID) [PMID 27705803]; CCT2 (IntAct/BioGRID) [PMID 27705803]; CCT7 (IntAct/BioGRID) [PMID 27705803]; CDCA8 (IntAct/BioGRID) [PMID 20562864]; CDK8 (IntAct/BioGRID) [PMID 32707033]; CENPA (BioGRID) [PMID 34079125]; CHAF1A (IntAct/BioGRID/HPRD) [PMID 10549285, 10938122, 12697822, 15306854, 15882967, 19498464 and 4 more]; CHAF1B (IntAct/BioGRID) [PMID 12697822, 15306854, 15882967, 19498464, 20562864, 20850016 and 3 more]; CHAMP1 (IntAct/BioGRID) [PMID 20562864, 20850016, 24981860, 26496610, 27705803, 36129980]; CHCHD1 (BioGRID) [PMID 32877691]; CHD1L (BioGRID) [PMID 19661379].
CBX5 interacts with CHD3 (IntAct) [PMID 28977666]; CHD4 (IntAct/BioGRID) [PMID 15882967, 24981860, 27705803, 28977666, 32744500]; CHMP4C (BioGRID) [PMID 31586073]; CHTF18 (BioGRID) [PMID 36129980]; CIC (BioGRID) [PMID 29844126]; CIT (BioGRID) [PMID 31586073]; CLUAP1 (BioGRID) [PMID 29615496]; COIL (BioGRID) [PMID 34079125]; CPLX4 (IntAct/BioGRID) [PMID 28514442, 33961781]; CRYZ (IntAct) [PMID 21888893]; CSNK1D (IntAct) [PMID 32814053]; CTNNB1 (BioGRID) [PMID 27684187]; CTSL (BioGRID) [PMID 34709727]; CUL3 (BioGRID) [PMID 35563538]; CUL4B (BioGRID) [PMID 24292684]; CUL7 (BioGRID) [PMID 24711643]; DAAM1 (IntAct) [PMID 21888893]; DAW1 (BioGRID) [PMID 24981860]; DAXX (IntAct/BioGRID) [PMID 24981860, 26496610]; DDB1 (BioGRID) [PMID 24292684]; DDX19B (IntAct) [PMID 32814053]; DDX21 (HPRD) [PMID 17158748]; DEK (HPRD) [PMID 17158748]; DLX6 (BioGRID) [PMID 33961781]; DNAJB1 (BioGRID) [PMID 33957083].
CBX5 interacts with DNAJB4 (BioGRID) [PMID 33957083]; DNAJC17 (BioGRID) [PMID 33957083]; DNAJC8 (BioGRID) [PMID 33957083]; DNAJC9 (BioGRID) [PMID 24981860]; DNMT1 (BioGRID) [PMID 12867029, 17470536]; DNMT3A (IntAct/BioGRID) [PMID 12867029, 17470536, 19834512]; DNMT3B (BIND/BioGRID/HPRD) [PMID 12867029, 15120635, 17470536, 20923784]; DSN1 (BIND/IntAct/BioGRID/HPRD) [PMID 15502821, 20231385, 20562864, 24981860, 26186194, 26496610 and 3 more]; E2F1 (BIND) [PMID 12629508, 12808131]; EEF1G (BioGRID) [PMID 35831314]; EHMT1 (IntAct/BioGRID) [PMID 20562864, 24981860]; EHMT2 (IntAct/BioGRID) [PMID 15200951, 17962312, 20562864, 24981860]; ELOA2 (IntAct/BioGRID/HPRD) [PMID 16189514]; ELOC (IntAct/BioGRID) [PMID 21988832]; ENO1 (IntAct/BioGRID) [PMID 23414517]; ENSA (IntAct/BioGRID) [PMID 28514442]; EP300 (BioGRID) [PMID 30110629]; ESR1 (BioGRID) [PMID 23403292]; EZH2 (BioGRID) [PMID 27634302]; FCGRT (BioGRID) [PMID 33961781]; FGF11 (BioGRID) [PMID 33961781]; FOXA1 (BioGRID) [PMID 27926873]; FSHR (BioGRID/HPRD) [PMID 15196694]; FURIN (BioGRID) [PMID 34709727]; GNAO1 (IntAct) [PMID 32814053].
CBX5 interacts with GOLGA8DP (IntAct) [PMID 25416956]; GOLGA8EP (BioGRID) [PMID 25416956]; GTF2IRD1 (IntAct/BioGRID) [PMID 26275350]; H1-1 (HPRD) [PMID 17158748]; H1-2 (HPRD) [PMID 17158748]; H1-4 (BioGRID/HPRD) [PMID 16127177]; H1-5 (BioGRID) [PMID 16762841]; H2AC25 (BioGRID) [PMID 11336697]; H2AX (BioGRID/HPRD) [PMID 17158748, 21704408]; H2AZ1 (BioGRID) [PMID 35271311]; H2BC10 (BioGRID/HPRD) [PMID 17158748, 34079125]; H2BC12 (BioGRID) [PMID 36129980]; H2BC21 (BioGRID) [PMID 35271311]; H2BC26 (BioGRID) [PMID 11336697]; H2BC4 (BioGRID/HPRD) [PMID 17158748, 34079125]; H2BC6 (BioGRID/HPRD) [PMID 17158748, 34079125]; H2BC7 (BioGRID/HPRD) [PMID 17158748, 34079125]; H2BC8 (BioGRID/HPRD) [PMID 17158748, 34079125]; H3-3A (IntAct/BioGRID/HPRD) [PMID 17158748, 17403666, 19834512, 24981860, 33961781, 36089195]; H3-3B (IntAct/BioGRID/HPRD) [PMID 17158748, 17403666, 19834512, 24981860, 33961781, 36089195]; H3-4 (IntAct/BioGRID) [PMID 15306854, 17884155, 18404153, 20850016, 21029866, 21047797 and 4 more]; H3C1 (IntAct/BioGRID) [PMID 16415788, 16622419, 16687578, 19498464, 19783980, 20011120 and 10 more]; H3C10 (IntAct/BioGRID) [PMID 16415788, 16622419, 16687578, 19498464, 19783980, 20011120 and 10 more]; H3C11 (IntAct/BioGRID) [PMID 16415788, 16622419, 16687578, 19498464, 19783980, 20011120 and 10 more]; H3C12 (IntAct/BioGRID) [PMID 16415788, 16622419, 16687578, 19498464, 19783980, 20011120 and 10 more].
CBX5 interacts with H3C13 (IntAct/BioGRID) [PMID 11336697, 24981860]; H3C14 (IntAct/BioGRID) [PMID 11336697, 24981860]; H3C15 (IntAct/BioGRID) [PMID 11336697, 24981860]; H3C2 (IntAct/BioGRID) [PMID 16415788, 16622419, 16687578, 19498464, 19783980, 20011120 and 10 more]; H3C3 (IntAct/BioGRID) [PMID 16415788, 16622419, 16687578, 19498464, 19783980, 20011120 and 10 more]; H3C4 (IntAct/BioGRID) [PMID 16415788, 16622419, 16687578, 19498464, 19783980, 20011120 and 10 more]; H3C6 (IntAct/BioGRID) [PMID 16415788, 16622419, 16687578, 19498464, 19783980, 20011120 and 10 more]; H3C7 (IntAct/BioGRID) [PMID 16415788, 16622419, 16687578, 19498464, 19783980, 20011120 and 10 more]; H3C8 (IntAct/BioGRID) [PMID 16415788, 16622419, 16687578, 19498464, 19783980, 20011120 and 10 more]; H4C1 (IntAct/DIP/BioGRID) [PMID 11336697, 15306854, 18404153, 21531907, 21888893, 24981860 and 3 more]; H4C11 (IntAct/DIP/BioGRID) [PMID 11336697, 15306854, 18404153, 21531907, 21888893, 24981860 and 3 more]; H4C12 (IntAct/DIP/BioGRID) [PMID 11336697, 15306854, 18404153, 21531907, 21888893, 24981860 and 3 more]; H4C13 (IntAct/DIP/BioGRID) [PMID 11336697, 15306854, 18404153, 21531907, 21888893, 24981860 and 3 more]; H4C14 (IntAct/DIP/BioGRID) [PMID 11336697, 15306854, 18404153, 21531907, 21888893, 24981860 and 3 more]; H4C15 (IntAct/DIP/BioGRID) [PMID 11336697, 15306854, 18404153, 21531907, 21888893, 24981860 and 3 more]; H4C16 (IntAct/DIP/BioGRID) [PMID 11336697, 15306854, 18404153, 21531907, 21888893, 24981860 and 3 more]; H4C2 (IntAct/DIP/BioGRID) [PMID 11336697, 15306854, 18404153, 21531907, 21888893, 24981860 and 3 more]; H4C3 (IntAct/DIP/BioGRID) [PMID 11336697, 15306854, 18404153, 21531907, 21888893, 24981860 and 3 more]; H4C4 (IntAct/DIP/BioGRID) [PMID 11336697, 15306854, 18404153, 21531907, 21888893, 24981860 and 3 more]; H4C5 (IntAct/DIP/BioGRID) [PMID 11336697, 15306854, 18404153, 21531907, 21888893, 24981860 and 3 more]; H4C6 (IntAct/DIP/BioGRID) [PMID 11336697, 15306854, 18404153, 21531907, 21888893, 24981860 and 3 more]; H4C8 (IntAct/DIP/BioGRID) [PMID 11336697, 15306854, 18404153, 21531907, 21888893, 24981860 and 3 more]; H4C9 (IntAct/DIP/BioGRID) [PMID 11336697, 15306854, 18404153, 21531907, 21888893, 24981860 and 3 more]; HDAC1 (DIP/HPRD) [PMID 17158748, 21531907]; HDAC2 (IntAct/DIP/BioGRID) [PMID 21531907, 27705803].
CBX5 interacts with HDAC4 (HPRD) [PMID 12242305]; HDAC5 (HPRD) [PMID 12242305]; HDAC9 (HPRD) [PMID 12242305]; HDLBP (BioGRID) [PMID 18648073]; HECW2 (BioGRID) [PMID 30208514]; HEMGN (IntAct) [PMID 19498464]; HMGA1 (BioGRID) [PMID 35271311]; HNF4A (BIND) [PMID 14988562]; HSPA6 (HPRD) [PMID 17158748]; IFI16 (BioGRID) [PMID 25693804]; INCENP (BIND/IntAct/BioGRID) [PMID 9864353, 11516652, 20562864, 21346195]; IPO8 (IntAct/BioGRID) [PMID 20562864]; ISG15 (BioGRID) [PMID 34599178]; JUN (IntAct) [PMID 25609649]; KDM2A (BioGRID) [PMID 28816576]; KDR (IntAct/BioGRID) [PMID 35384245]; KIF14 (BioGRID) [PMID 31586073]; KIF20A (BioGRID) [PMID 31586073]; KLF11 (BioGRID) [PMID 22318730]; KLHL20 (BioGRID) [PMID 33961781]; KMT5C (IntAct/BioGRID) [PMID 15145825, 19486527]; KPNA2 (IntAct/BioGRID) [PMID 20562864, 21888893]; KPNA3 (IntAct/BioGRID) [PMID 20562864, 21888893]; KPNA4 (IntAct/BioGRID) [PMID 20562864, 21888893]; L3MBTL1 (BioGRID) [PMID 17540172].
CBX5 interacts with LAP3 (IntAct/BioGRID) [PMID 32296183]; LARP7 (BioGRID) [PMID 29845934]; LBR (IntAct/DIP/BioGRID/HPRD) [PMID 8663349, 15882967]; LILRA3 (HPRD) [PMID 17158748]; LMNB1 (BioGRID) [PMID 35271311]; LNX2 (IntAct) [PMID 32814053]; LRCH3 (IntAct/BioGRID) [PMID 28514442]; LRIF1 (IntAct/BioGRID) [PMID 20562864, 21900206, 23542155, 24981860, 27705803, 32296183]; LRP2 (IntAct) [PMID 21888893]; LUZP2 (IntAct) [PMID 21888893]; MACROH2A1 (BioGRID/HPRD) [PMID 17158748, 22939629]; MACROH2A2 (BioGRID) [PMID 22939629]; MAD2L2 (IntAct/BioGRID) [PMID 20850016, 27705803, 29789392]; MAP1LC3A (BioGRID) [PMID 25384975]; MAP7D3 (IntAct/BioGRID) [PMID 20562864]; MAPT (IntAct) [PMID 35063084]; MAU2 (IntAct/BioGRID) [PMID 20562864, 26496610]; MAX (BIND) [PMID 12808131]; MBD1 (IntAct/BioGRID/HPRD) [PMID 12697822, 12711603, 19498464]; MBD5 (IntAct/BioGRID) [PMID 30021884]; MCC (IntAct/BioGRID) [PMID 21988832]; MECP2 (BioGRID) [PMID 17698499, 22615490]; MED17 (BioGRID) [PMID 33961781]; MERTK (IntAct/BioGRID) [PMID 35384245]; MFSD10 (IntAct) [PMID 32814053].
CBX5 interacts with MGA (IntAct/BioGRID) [PMID 27705803]; MIS12 (BIND/IntAct/BioGRID/HPRD) [PMID 15502821, 20231385, 20562864, 21199919, 24981860, 27705803]; MKI67 (BIND/HPRD) [PMID 11793364, 12485163]; MPHOSPH8 (DIP) [PMID 26022416]; MYC (BIND/IntAct/BioGRID) [PMID 12808131, 32814053, 35013218]; MYCN (BioGRID) [PMID 35013218]; NARF (IntAct/BioGRID) [PMID 20562864]; NCL (BioGRID) [PMID 20850016]; NCOA1 (BioGRID) [PMID 36129980]; NCOR1 (BioGRID) [PMID 36129980]; NFATC2 (BioGRID) [PMID 27637333]; NIPBL (IntAct/BioGRID) [PMID 15882967, 20562864]; NLRP3 (IntAct/BioGRID) [PMID 26496610]; NOP9 (IntAct/BioGRID) [PMID 26496610]; NPB (IntAct/BioGRID) [PMID 28514442]; NPM1 (BioGRID) [PMID 24821728]; NR2C2 (BioGRID) [PMID 30463901]; NR2F1 (BioGRID) [PMID 15849318]; NRP1 (BioGRID) [PMID 34709727]; NSD3 (IntAct/BioGRID) [PMID 21516116, 25416956, 32814053]; NSL1 (BIND/IntAct/BioGRID/HPRD) [PMID 15502821, 20231385, 20562864, 24981860, 27705803, 32814053]; NUCKS1 (BioGRID) [PMID 35271311]; NUMA1 (BioGRID) [PMID 35271311]; NUPR1 (BioGRID) [PMID 32780723]; OBSL1 (BioGRID) [PMID 24711643].
CBX5 interacts with ORC1 (IntAct/DIP) [PMID 20689044]; ORC2 (BioGRID) [PMID 21383955]; ORC3 (IntAct/DIP) [PMID 20689044]; PARG (BioGRID) [PMID 36129980]; PARP1 (BioGRID/HPRD) [PMID 17158748, 34079125, 35271311]; PARP2 (BioGRID) [PMID 18676401]; PCGF6 (IntAct/BioGRID) [PMID 27705803]; PHF14 (HPRD) [PMID 17158748]; PIGV (IntAct) [PMID 32814053]; PIKFYVE (BioGRID) [PMID 26157143]; PMF1 (IntAct/BioGRID) [PMID 20562864, 24981860, 27705803, 33961781]; PML (BioGRID) [PMID 24821728]; POGZ (IntAct/BioGRID) [PMID 19498464, 20562864, 20850016, 24981860, 27705803]; POLR1E (BioGRID) [PMID 34079125]; POLR1G (BioGRID) [PMID 34079125]; PPARA (IntAct) [PMID 32814053]; PPP2CA (IntAct/DIP/BioGRID) [PMID 18716626, 20562864]; PPP2CB (IntAct/BioGRID) [PMID 20562864]; PPP2R5A (IntAct/BioGRID) [PMID 20562864]; PPP2R5E (IntAct/BioGRID) [PMID 20562864]; PRC1 (BioGRID) [PMID 31586073]; PRMT5 (IntAct/HPRD) [PMID 17158748, 19498464]; PRR14 (IntAct/BioGRID/HPRD) [PMID 16189514, 20562864, 27705803, 28514442, 31515488, 32296183 and 1 more]; PYHIN1 (IntAct/BioGRID) [PMID 25665578, 28077445]; RAB11FIP5 (BioGRID) [PMID 31536960].
CBX5 interacts with RAN (HPRD) [PMID 17158748]; RARA (BioGRID) [PMID 24821728]; RB1 (BioGRID) [PMID 11484059, 15485920]; RBBP4 (IntAct/BioGRID) [PMID 15306854, 15882967, 20562864, 21888893, 24981860, 27705803]; RBBP4P1 (BioGRID) [PMID 20562864]; RBBP7 (IntAct/BioGRID) [PMID 20562864]; RBPJ (BioGRID) [PMID 36129980]; RBX1 (BioGRID) [PMID 24292684, 30349055]; RCC1 (HPRD) [PMID 17158748]; RCN2 (IntAct/BioGRID) [PMID 27705803]; RIF1 (IntAct) [PMID 19498464]; RIPK1 (IntAct/BioGRID) [PMID 32707033]; RLF (IntAct/BioGRID) [PMID 20562864, 27705803]; RNF4 (BioGRID) [PMID 29180619]; RPL26 (IntAct/BioGRID) [PMID 20562864]; RPL26L1 (IntAct) [PMID 20562864]; RPL26P30 (BioGRID) [PMID 20562864]; RPL5 (IntAct/BioGRID) [PMID 20562864]; RPSA (BioGRID/HPRD) [PMID 14730304]; RRP1B (IntAct/BioGRID) [PMID 19710015, 25092915]; SCAI (IntAct/BioGRID) [PMID 20562864, 27705803]; SCGB2A1 (IntAct/BioGRID) [PMID 27705803]; SENP7 (IntAct/BioGRID) [PMID 20562864, 24018422, 27705803]; SETD2 (BioGRID) [PMID 36129980]; SETDB1 (IntAct/BioGRID) [PMID 19498464].
CBX5 interacts with SGO1 (IntAct/DIP/BioGRID) [PMID 18716626, 20231385, 20562864, 21346195, 24981860]; SH3PXD2B (IntAct/BioGRID) [PMID 30021884]; SLC25A5 (BioGRID) [PMID 36129980]; SLC44A5 (IntAct) [PMID 32814053]; SMARCA2 (IntAct/BioGRID) [PMID 20011120, 20562864]; SMARCA4 (IntAct/BioGRID/HPRD) [PMID 12411497, 15882967, 19498464, 20011120, 20562864]; SMC2 (IntAct) [PMID 16847100]; SNRNP35 (IntAct) [PMID 32814053]; SP1 (BioGRID) [PMID 15849318]; SP100 (IntAct/DIP/BioGRID) [PMID 9636146, 11313457, 15882967, 21516116, 25416956, 27107012 and 2 more]; SP110 (BioGRID) [PMID 31753913]; SRPK1 (IntAct/BioGRID) [PMID 23602568]; SRPK2 (IntAct/BioGRID) [PMID 23602568, 35831314]; STAM2 (BioGRID) [PMID 15882967]; STAT5A (BioGRID) [PMID 23733954]; SUB1 (BioGRID) [PMID 20080105]; SUPT6H (IntAct) [PMID 19498464]; SUV39H1 (IntAct/DIP/BioGRID/HPRD) [PMID 12565857, 12711603, 16189514, 20562864, 24927542, 24981860 and 7 more]; SUV39H2 (IntAct/BioGRID) [PMID 20562864, 25416956, 26186194, 28514442, 33961781]; SUZ12 (IntAct/BioGRID) [PMID 20562864, 27634302]; TAF1 (BIND) [PMID 12808131]; TAF4 (BioGRID) [PMID 11959914]; TAFA3 (IntAct/BioGRID) [PMID 28514442]; TASOR (DIP) [PMID 26022416]; TBCK (IntAct/BioGRID) [PMID 32707033].
CBX5 interacts with TBP (BioGRID) [PMID 11959914]; TCAP (IntAct/BioGRID) [PMID 28514442, 32296183, 33961781]; TIMM50 (IntAct/BioGRID) [PMID 20562864]; TMCC1 (IntAct/BioGRID) [PMID 30021884]; TMPO (DIP) [PMID 25931448]; TOMM70 (IntAct) [PMID 36217030]; TOP1 (HPRD) [PMID 17158748]; TOP3B (IntAct/BioGRID) [PMID 24981860]; TRAF3IP3 (IntAct) [PMID 32814053]; TRIM24 (IntAct/DIP/HPRD) [PMID 10562550, 21531907]; TRIM28 (IntAct/DIP/BioGRID/HPRD) [PMID 10330177, 10562550, 10938122, 11336697, 12154074, 12411497 and 18 more]; TRIM33 (DIP) [PMID 21531907]; TRIM39 (BioGRID) [PMID 23077635]; TRIM67 (BioGRID) [PMID 36215168]; TRIP4 (BioGRID) [PMID 27684187]; TUBA1A (IntAct) [PMID 19498464]; TUBB (IntAct) [PMID 19498464]; UBE2A (BioGRID) [PMID 25384975]; UBE2B (BioGRID) [PMID 25384975]; ULK3 (IntAct/BioGRID) [PMID 32707033]; UNK (BioGRID) [PMID 25737280]; USP14 (BioGRID) [PMID 30425250]; VAPB (BioGRID) [PMID 35271311]; VHL (BioGRID) [PMID 22234250]; VPS28 (IntAct/BioGRID) [PMID 25416956].
CBX5 interacts with WDR76 (BioGRID) [PMID 31353912]; WDR77 (HPRD) [PMID 17158748]; WIZ (IntAct/BioGRID) [PMID 20562864, 24981860]; WRN (IntAct/DIP) [PMID 25931448]; XAGE2 (IntAct/BioGRID) [PMID 28514442]; XRCC5 (HPRD) [PMID 17158748]; XRCC6 (BIND/BioGRID/HPRD) [PMID 11112778, 17158748]; XRN1 (BioGRID) [PMID 15231747]; YBEY (IntAct/BioGRID) [PMID 24981860]; YY1 (IntAct) [PMID 32814053]; ZBTB16 (BioGRID) [PMID 24821728]; ZBTB2 (BioGRID) [PMID 33301849]; ZBTB7A (BioGRID) [PMID 23658227]; ZFP1 (IntAct/BioGRID) [PMID 20562864]; ZFP82 (IntAct/BioGRID) [PMID 20562864]; ZMYM3 (IntAct/BioGRID) [PMID 20562864]; ZNF114 (BioGRID) [PMID 26186194]; ZNF17 (BioGRID) [PMID 33961781]; ZNF195 (IntAct/BioGRID) [PMID 20562864]; ZNF227 (IntAct/BioGRID) [PMID 20562864]; ZNF263 (BioGRID) [PMID 32051553]; ZNF264 (IntAct/BioGRID) [PMID 20562864]; ZNF274 (IntAct/BioGRID) [PMID 20562864]; ZNF280C (IntAct/BioGRID) [PMID 32296183]; ZNF280D (IntAct/BioGRID) [PMID 20562864, 27705803, 32296183].
CBX5 interacts with ZNF292 (IntAct/BioGRID) [PMID 27705803]; ZNF302 (IntAct/BioGRID) [PMID 20562864]; ZNF324 (IntAct/BioGRID) [PMID 20562864]; ZNF324B (IntAct/BioGRID) [PMID 20562864]; ZNF330 (BioGRID) [PMID 34079125]; ZNF333 (BioGRID) [PMID 33961781]; ZNF354C (IntAct/BioGRID) [PMID 28514442]; ZNF445 (IntAct/BioGRID) [PMID 24981860]; ZNF45 (IntAct/BioGRID) [PMID 20562864]; ZNF460 (IntAct/BioGRID) [PMID 20562864]; ZNF462 (IntAct/BioGRID) [PMID 20562864, 27705803, 28514442, 33961781]; ZNF483 (IntAct/BioGRID) [PMID 20562864]; ZNF518A (IntAct/BioGRID) [PMID 20562864, 27705803]; ZNF518B (IntAct/BioGRID) [PMID 27705803]; ZNF552 (IntAct/BioGRID) [PMID 20562864]; ZNF562 (IntAct/BioGRID) [PMID 26186194, 28514442]; ZNF566 (IntAct/BioGRID) [PMID 20562864]; ZNF568 (IntAct/BioGRID) [PMID 20562864]; ZNF569 (IntAct/BioGRID) [PMID 20562864]; ZNF584 (BioGRID) [PMID 33961781]; ZNF585A (IntAct/BioGRID) [PMID 20562864]; ZNF585B (IntAct/BioGRID) [PMID 20562864]; ZNF620 (IntAct/BioGRID) [PMID 20562864]; ZNF621 (IntAct/BioGRID) [PMID 26186194, 28514442, 33961781]; ZNF625 (IntAct/BioGRID) [PMID 20562864].
CBX5 interacts with ZNF644 (IntAct/BioGRID) [PMID 24981860]; ZNF649 (IntAct/BioGRID) [PMID 20562864]; ZNF678 (IntAct/BioGRID) [PMID 27705803]; ZNF688 (IntAct/BioGRID) [PMID 20562864]; ZNF689 (IntAct/BioGRID) [PMID 20562864, 27705803]; ZNF718 (BioGRID) [PMID 33961781]; ZNF724 (IntAct) [PMID 20562864]; ZNF726 (BioGRID) [PMID 33961781]; ZNF747 (IntAct/BioGRID) [PMID 20562864]; ZNF764 (IntAct/BioGRID) [PMID 20562864, 28514442, 33961781]; ZNF773 (IntAct/BioGRID) [PMID 20562864]; ZNF776 (BioGRID) [PMID 33961781]; ZNF785 (IntAct/BioGRID) [PMID 20562864, 28514442]; ZNF8 (IntAct/BioGRID) [PMID 20562864]; ZNF829 (IntAct/BioGRID) [PMID 20562864]; ZRANB1 (BioGRID) [PMID 35944360].
CBX5 is in a complex with DSN1 (CORUM) [PMID 15502821]; MBD1 (CORUM) [PMID 12711603]; MIS12 (CORUM) [PMID 15502821]; NSL1 (CORUM) [PMID 15502821]; PMF1 (CORUM) [PMID 15502821]; SUV39H1 (CORUM) [PMID 12711603]; ZWINT (CORUM) [PMID 15502821].